Gene set: misspliced GSK3beta mutants stabilize beta-catenin
Species: Homo sapiens
Database: Harmonizome dataset Reactome Pathways 2014
Link: http://www.reactome.org/PathwayBrowser/#/R-HSA-5339716
Set type: pathway

Genes (82):
AMER1, APC, AXIN1, AXIN2, BTRC, CSNK1A1, CTBP1, CTBP2, CTNNB1, CUL1, FRAT1, FRAT2, GSK3B, HDAC1, LEF1, PPP2CA, PPP2CB, PPP2R1A, PPP2R1B, PPP2R5A, PPP2R5B, PPP2R5C, PPP2R5D, PPP2R5E, PSMA1,
PSMA2, PSMA3, PSMA4, PSMA5, PSMA6, PSMA7, PSMA8, PSMB1, PSMB10, PSMB11, PSMB2, PSMB3, PSMB4, PSMB5, PSMB6, PSMB7, PSMB8, PSMB9, PSMC1, PSMC2, PSMC3, PSMC4, PSMC5, PSMC6, PSMD1,
PSMD10, PSMD11, PSMD12, PSMD13, PSMD14, PSMD2, PSMD3, PSMD4, PSMD5, PSMD6, PSMD7, PSMD8, PSMD9, PSME1, PSME2, PSME3, PSME4, PSMF1, RBX1, RPS27A, SKP1, TCF7, TCF7L1, TCF7L2, TLE1,
TLE2, TLE3, TLE4, TLE5, UBA52, UBB, UBC
